Organism: Homo sapiens
Source: Rat Genome Database disease ontology annotations
Evidence codes: EXP inferred from experiment

Genes annotated directly (17):
- NPY1R (neuropeptide Y receptor Y1): EXP from CTD PMID:19566775
- GRM2 (glutamate metabotropic receptor 2): EXP from CTD PMID:20211215
- ACE (angiotensin I converting enzyme): EXP from CTD PMID:17196621
- HTR6 (5-hydroxytryptamine receptor 6): EXP from CTD PMID:20705401
- PICK1 (protein interacting with PRKCA 1): EXP from CTD PMID:17606663
- SLC6A3 (solute carrier family 6 member 3): EXP from CTD PMID:12931138
- OPRM1 (opioid receptor mu 1): EXP from CTD PMID:16402083
- HTR1A (5-hydroxytryptamine receptor 1A): EXP from CTD PMID:19747927
- SNCA (synuclein alpha): EXP from CTD PMID:15542733
- PHB1 (prohibitin 1): EXP from CTD PMID:18504422
- GSTP1 (glutathione S-transferase pi 1): EXP from CTD PMID:15729709
- SOD2 (superoxide dismutase 2): EXP from CTD PMID:16807759
- AKT1 (AKT serine/threonine kinase 1): EXP from CTD PMID:21041608
- CAMK2B (calcium/calmodulin dependent protein kinase II beta): EXP from CTD PMID:17603807
- RGS9 (regulator of G protein signaling 9): EXP from CTD PMID:17318883
- ADORA2A (adenosine A2a receptor): EXP from CTD PMID:20799992
- ESR1 (estrogen receptor 1): EXP from CTD PMID:19386276

Further genes annotated to more specific terms (82):
ACHE, AGER, AGTR1, ALDH2, ANK3, ANKK1, APOE, APP, ARHGEF10, ARRB2, AVP, BACE1, BAX, BCL2, BDNF, BPIFA1, C3, C5, CAMK2A, CASP3, CAT, CREB1, CRHR1, DIO3, DNMT1,
DNMT3B, DRD2, EHMT2, FOXO4, GABRB3, GABRG2, GAD1, GAD2, GDNF, GRIN2B, HDAC2, HDAC4, HECTD4, HMGB1, HSD11B2, HTR2A, IGF1, IGF1R, IGFBP7, IL1B, IL1RN, IL6, IREB2, MAPK1, MAPK3,
MAT2A, MECP2, MIR320A, MIR326, MIR7-3, MTR, NGF, NOS1, NR3C1, NR3C2, NTRK2, OPRK1, OPRL1, PDYN, PER2, PIK3CB, PNOC, POMC, PRL, PTEN, RASGRF1, RHOA, RPS6KA1, SETD7, SLC1A2,
SLC25A12, SLC6A4, TLR2, TLR4, TNF, TPH2, UBE3A

Disease: substance-induced psychosis
Psychotic organic mental disorders resulting from the toxic effect of drugs and chemicals or other harmful substance.
Identifier: DOID:8646
Synonyms: drug psychoses; substance-induced psychoses; toxic psychoses
Parent terms: is a psychotic disorder; is a substance-related disorder; is a Poisoning
Child terms with annotated genes: drug-induced mental disorder (6); alcohol-induced mental disorder (51); subacute delirium (32)
